Compound: GDC046
Species: Homo sapiens
Database: Probes & Drugs

Targets (5):
- CDK9 (cyclin dependent kinase 9): biochemical pActivity 6.96
- JAK1 (Janus kinase 1): biochemical pActivity 7.08; cellular pActivity 5.7
- JAK2 (Janus kinase 2): biochemical pActivity 7.55; cellular pActivity 5.77
- JAK3 (Janus kinase 3): biochemical pActivity 6.6
- TYK2 (tyrosine kinase 2): biochemical pActivity 8.32; cellular pActivity 6.42
